Organism: Homo sapiens
Source: Human Protein Atlas

Genes (288):
ABCB4, ABCB9, ACP5, ACSL3, ADAMTS4, AFAP1L1, AKAP6, ALX1, ANGPTL7, ANKH, ANKS1A, AP1S2, ARHGEF11, ARSK, ART3, ASB11, ASB9, ASPA, B3GNT7, B4GALT6, BACH1, BAIAP2L2, BBS5, BFSP1, BIN3,
C10orf90, C3orf70, C8orf48, C9orf50, CADM1, CADM3, CADM4, CATSPERT, CAVIN3, CD109, CD200, CDH19, CDK2AP1, CERT1, CHADL, CHPF, CHST1, CHURC1-FNTB, CITED1, CLMN, CNP, CNTF, CNTNAP3, CNTNAP3B, CNTNAP3C,
COL11A1, COL19A1, COL9A3, CPN1, CSPG4, CSRP1, CSRP2, CTHRC1, CTSF, CYP7B1, DAAM2, DAG1, DEFB124, DEFB134, DEFB135, DEFB136, DEPDC7, DHRS3, DNAH9, DNAJA4, DUSP4, DUSP6, DYNLT3, EGFL8, ENDOD1,
ENSG00000258881, ENSG00000285526, ENSG00000288637, ERBB3, ERCC1, ETV5, EXTL1, F2R, FAM78B, FBXO7, FHDC1, FMNL2, FNTB, FOXD2, FOXD3, FOXL3, FRMD8, FXYD5, FXYD7, GAL3ST4, GALNT2, GAS7, GDF15, GDNF, GLB1L,
GLYAT, GNG2, GRIK2, GSN, GULP1, H2AP, HMG20B, HPCAL1, HPS5, IDI2, IFNGR2, IL1RAPL1, IL24, INPP5F, ITGB3, ITIH5, ITIH6, ITPK1, KAT2B, KCNN4, KHDRBS3, KIAA1755, KIF6, KIRREL1, KLF9,
KRTAP13-2, LAMA4, LCTL, LDLRAD3, LGI3, LGI4, LHFPL2, LIF, LMNA, LMNTD1, LOXL3, LOXL4, LRAT, LRP12, LRP2, LSMEM2, LYPD1, LZTS1, MAG, MCAM, MCOLN3, MELTF, METRN, MFSD12, MGAM,
MIA, MICAL3, MIMS1, MMP15, MMP16, MMP17, MMP8, MOG, MOSMO, MOSPD2, MPZ, MRGPRX3, MRGPRX4, MRPS6, MUC7, MYH10, NFATC2, NGFR, NLGN1, NPPC, NRP2, OAF, OLFML2A, OR2A1, OR2A42,
OR5AP2, OR5AR1, OR5J2, P2RX6, PAX3, PCDHGA11, PCDHGC3, PDE1C, PFKFB4, PHLDA2, PHLDA3, PLEKHA4, PLN, PLOD3, PLP1, PLXNB3, PMP2, PMP22, PRIMA1, PRMT2, PRNP, PRR4, PRR7, PRSS33, PTPRZ1,
PYGB, PYROXD2, RCAN1, REG3G, REM1, RFTN2, RHBDF1, RHOJ, RNASE1, ROPN1, ROPN1B, S100A1, S100B, SCRG1, SDC3, SEC14L2, SELENON, SEMA3B, SERPINA3, SERPINE2, SERTAD4, SH3PXD2A, SH3TC2, SHISA4, SHROOM2,
SHROOM4, SIPA1L2, SLAMF9, SLC23A2, SLC25A4, SLC26A2, SLC27A1, SLC35F1, SLC39A12, SLC43A3, SLC4A3, SLC5A3, SNAI1, SNRPB2, SNX10, SNX24, SORBS2, SOX10, SOX5, SPANXN2, SPATA6, SPRY2, SPRY4, SRGAP2, SRGAP2C,
SSH1, ST3GAL4, ST8SIA1, ST8SIA5, STK32B, SYNM, SYTL5, TAC1, TEKTIP1, TFAP2A, THEM4, TIAM1, TMEM121, TMEM17, TMEM171, TMEM67, TMPRSS5, TMTC2, TMX4, TNC, TNP1, TRIB2, TRIM2, TRIM51, TRIML2,
TRPM8, TRPV4, TSPAN14, TUBB2A, UCN2, VCX2, VCY, VCY1B, VIPR1, VWA1, WWTR1, ZCCHC17, ZNF827

Gene class: Cell line expression cluster 69: Skin cancer - ECM organization
